PRKCA (protein kinase C alpha)
Homo sapiens, KEA3, HIPPIE library

Content: binding partners from HIPPIE

Interacting proteins (272):
HMGN1, H1-5, PPM1A, TMEM185A, DGKD, EP300, RPS6KA2, RGS19, HAND1, ITPKA, RPL10, PPP1R14A, EIF2S1, RAF1, PRKCZ, CCDC8, NOXA1, BTK, SCRIB, PLD2, NFE2L2, XK, RAC1, SEMG1, MAPKAP1,
TP53, SRC, TIAM1, VPS4B, PFKFB2, CDC42, TBXA2R, TOP2A, GJB1, HMGA1, ANXA7, AFAP1, GRK2, RBCK1, KCNE1, ATP1A1, ITGB4, SYK, GPM6A, ADD3, GJA1, RHOA, RIGI, NCF1, STXBP3,
TRPV6, H1-3, SDC4, SELL, ANXA6, SHCBP1, TRIM41, ATP2B1, GNA15, ADCY5, DSP, PRKCB, GNA12, NF2, MBP, PRKCA, DNM1, ADRA1B, LMNB1, HDAC6, MAPK7, POLB, GIPC1, CISH, PSMB4,
PRKCE, RBP1, CHAT, NHERF2, HAND2, CASR, AAVS1, KIF11, ARHGEF1, FLNA, HSPB8, DLX3, EDF1, H1-4, HMGN2, DGKZ, HSP90AB1, EZR, KCNE4, GRIN2A, PDLIM7, SLC6A9, GABRB3, KCNQ2, GRM1,
GRIA4, SLC25A41, MGMT, NXF1, NFATC1, GABRG2, FGD4, AKAP12, SDC2, TYK2, YWHAG, STXBP1, NR1H2, AMD1P2, CORO1B, H1-1, THOC5, RRAD, GLI3, ATP2B2, CYP2S1, AVPR1B, FBXO25, EGFR, MTOR,
APLP2, SPAG1, PLA2G4A, TES, DLG4, RICTOR, CBL, PEA15, HMGB1, RGS2, OGG1, MYOD1, TNNI3, HR, GSK3A, HSP90AA1, H1-6, TEP1, SPP1, SLC1A1, SHC1, WWC1, LCK, ITPKB, TNNT2,
AVPR1A, FBXO21, ACIN1, RGS7, SNAP23, ACTA1, C1QBP, SACM1L, CAVIN2, CHUK, CFTR, GRIN1, PRKCG, ITGB1, MOV10, IKBKB, CCNL2, NOS1, CD163, FSCN1, PTPN11, PPARG, KRT18, TERT, ADAP1,
PIP5K1A, FLNC, GCLM, PIM1, NEAT1, PEBP1, SULT1A1, EGLN2, PLCB1, SEMG2, CD5, CYP3A4, AKAP13, DDX5, KLF5, WWC2, INSR, GFPT1, MARCKS, FBXO7, WWC3, GRIN2B, GRM5, ENTPD5, MYLK,
ANXA2, PATJ, PLCG2, YWHAZ, DVL2, HABP4, EIF4E, NTRK1, OPRD1, PICK1, NHERF1, ITGB2, JSRP1, BRAF, KIT, HMGA2, PTPN6, TRPC3, CD53, ELAVL1, LNX1, KIF2A, GFAP, LMNA, GSK3B,
LNX2, GRIA2, NUMB, PA2G4, NRGN, GABRR2, NPM1, VTN, STARD7, UQCRB, PLD1, CYTH2, PRKCH, CD9, CACYBP, SLC25A11, PFKFB1, TRIM29, JAK1, H1-2, NFKBIA, RHO, IBTK, CREM, PPARA,
F11R, AVPR2, SCTR, OCLN, BCL2, SULT1A2, DUSP11, GABRR1, RNF31, SNAP25, HES1, EWSR1, GRM7, PTGIR, FAS, GMFB, CTNNB1, PTPN12, BTG2, AKAP5, GRIA1, RARA
